# retromer complex

Organism: Danio rerio
Source: Gene Ontology annotations
Aspect: cellular component
Evidence codes: IBA biological aspect of ancestor; IEA electronic annotation; ISS sequence or structural similarity

A conserved hetero-pentameric membrane-associated complex involved in retrograde transport from endosomes to the Golgi apparatus. The budding yeast retromer comprises Vps35p, Vps29p, Vps26p, Vps5p, and Vps17p. The mammalian complex shows slight variation in composition compared to yeast, and comprises SNX1 or SNX2, SNX5 or SNX6, VPS26A or VPS26B, VPS29, and VPS35.

Genes annotated directly (4):
- ankfy1 (ankyrin repeat and FYVE domain containing 1): colocalizes with, IBA
- tbc1d5 (TBC1 domain family, member 5): part of, IBA
- vps29 (VPS29 retromer complex component): part of, IEA; ISS; IBA
- vps35 (VPS35 retromer complex component): part of, IBA; IEA

Further genes annotated to more specific terms (4):
- snx1a (sorting nexin 1a)
- vps26a (VPS26, retromer complex component A)
- vps26b (VPS26, retromer complex component B)
- vps26bl (vacuolar protein sorting 26 homolog B, like)

Identifier: GO:0030904
Parent terms: is a membrane protein complex; part of endomembrane system
Child terms with annotated genes: retromer, tubulation complex (1); retromer, cargo-selective complex (4)
